Enterovirus Infections
Mus musculus, Rat Genome Database disease ontology annotations

Diseases caused by ENTEROVIRUS.

Identifier: DOID:9006549
Synonyms: Enterovirus Infection; Enterovirus infectious disease
Parent terms: is a Picornaviridae Infections
Child terms with annotated genes: Keshan disease (3); common cold (20); hepatitis A (5); poliomyelitis (1); Coxsackievirus Infections (15); rhinovirus infections (6)
Evidence codes: IMP mutant phenotype; ISO sequence orthology

Genes annotated directly (12):
- Cxcl15 (C-X-C motif chemokine ligand 15): severity, ISO PMID:24609754
- Cog5 (component of oligomeric golgi complex 5): ISO from CTD PMID:28446605
- Slc22a4 (solute carrier family 22 (organic cation transporter), member 4): ISO from CTD PMID:21641380
- St3gal1 (ST3 beta-galactoside alpha-2,3-sialyltransferase 1): ISO from CTD PMID:28446605
- St3gal4 (ST3 beta-galactoside alpha-2,3-sialyltransferase 4): ISO from CTD PMID:28446605
- Cog1 (component of oligomeric golgi complex 1): ISO from CTD PMID:28446605
- Mir146 (microRNA 146): ISO PMID:28910400 | ameliorates, IMP PMID:24561744
- Mx1 (MX dynamin-like GTPase 1): susceptibility, ISO PMID:24085612
- Tnfrsf1a (tumor necrosis factor receptor superfamily, member 1a): IMP PMID:19864593
- Mgat5 (mannoside acetylglucosaminyltransferase 5): ISO from CTD PMID:28446605
- Btk (Bruton agammaglobulinemia tyrosine kinase): treatment, IMP PMID:10508272
- Il10 (interleukin 10): severity, ISO PMID:28843383

Further genes annotated to more specific terms (46):
- Ace (angiotensin I converting enzyme)
- Actb (actin, beta)
- Alox5 (arachidonate 5-lipoxygenase)
- Alox5ap (arachidonate 5-lipoxygenase activating protein)
- Cast (calpastatin)
- Cd1d1 (CD1d1 antigen)
- Cd274 (CD274 antigen)
- Cdhr3 (cadherin-related family member 3)
- Ctla4 (cytotoxic T-lymphocyte-associated protein 4)
- Cx3cl1 (C-X3-C motif chemokine ligand 1)
- Cxcl1 (C-X-C motif chemokine ligand 1)
- Cxcl10 (C-X-C motif chemokine ligand 10)
- Cxcl3 (C-X-C motif chemokine ligand 3)
- Cxcl5 (C-X-C motif chemokine ligand 5)
- Cxcr2 (C-X-C motif chemokine receptor 2)
- Cyp1a1 (cytochrome P450, family 1, subfamily a, polypeptide 1)
- Cyp2c38 (cytochrome P450, family 2, subfamily c, polypeptide 38)
- Defb3 (defensin beta 3)
- Defb4 (defensin beta 4)
- Dnm1l (dynamin 1-like)
- Gpx1 (glutathione peroxidase 1)
- Ifna2 (interferon alpha 2)
- Il1a (interleukin 1 alpha)
- Il1b (interleukin 1 beta)
- Il1rn (interleukin 1 receptor antagonist)
- Il33 (interleukin 33)
- Il4 (interleukin 4)
- Il6 (interleukin 6)
- Pdcd1 (programmed cell death 1)
- Pdcd1lg2 (programmed cell death 1 ligand 2)
- Prdx5 (peroxiredoxin 5)
- Pvr (poliovirus receptor)
- Ren1 (renin 1 structural)
- Siva1 (SIVA1, apoptosis-inducing factor)
- Slc22a3 (solute carrier family 22 (organic cation transporter), member 3)
- Slc22a5 (solute carrier family 22 (organic cation transporter), member 5)
- Tlr2 (toll-like receptor 2)
- Tlr4 (toll-like receptor 4)
- Tlr7 (toll-like receptor 7)
- Tlr8 (toll-like receptor 8)
- Tlr9 (toll-like receptor 9)
- Tnf (tumor necrosis factor)
- Tnfsf8 (tumor necrosis factor (ligand) superfamily, member 8)
- Tnfsf9 (tumor necrosis factor (ligand) superfamily, member 9)
- Tslp (thymic stromal lymphopoietin)
- Xrcc1 (X-ray repair complementing 1)
